# RAG2 (recombination activating 2) (part 3 of 4)

Organism: Homo sapiens
Source: TFLink, small- and large-scale evidence

Targets, continued:
C8orf82, PIGF, WDR19, RAI1, ZSWIM5, WDR5B, DNAJB12, LRRIQ3, CALM1, NAMPT, TLCD5, SPCS2, SCNN1G, KIAA1549, LY6G5C, FAM220A, AGO2, FBXO28, SDHD, FAF2, NBPF11, SLC25A48, CCDC6, CEP57, TNFRSF10A,
H2BC9, SDF2, RPL39L, AUP1, AFG1L, AAMP, GALC, KIF13B, DYNLT2B, FBXO4, PCCB, PUM3, SCAMP4, NT5C3B, KRTDAP, ARHGEF17, PANK4, NANOS3, ZNF324B, ARHGEF39, PPP1R14C, DPY19L1, THEMIS2, IGSF9, PPIG,
CSAD, NMRK1, EIF2B3, SLC4A4, POLR3G, LAPTM4A, MATCAP1, DYNLT4, SRR, SLC35F6, PDE6B, CMTM3, ZFAND5, AXIN1, AKR1A1, RIOK1, ISOC2, SLK, TIGD5, OCIAD2, PALM3, RSAD1, FCRLB, SLC37A1, ATP11C,
STK17A, RNF32, BCL7A, SPTSSA, TMEM41A, ATP23, CBLN3, CISD1, CAMK2G, HNRNPR, SLC30A9, DOC2A, RRAGD, ZNF518A, ARX, ATXN7L3, TRIAP1, PRXL2A, CCAR2, DPY19L2, RAB12, KIAA1958, CHRNB1, ARF6, ATP5MF-PTCD1,
GSS, ERCC2, MKRN1, RAPGEF2, LNP1, LARP7, SNRPD1, CCNG1, PHF7, FBXO5, SCYL2, ZC3H11A, EFNB1, CCDC83, SLC22A4, BOD1L1, ARHGAP24, PLCB3, MTRR, PRTG, VDAC3, BSG, ETV5, PFAS, ANKRD23,
ALKBH2, IDNK, CTNNB1, RHOQ, UBE2J2, EML6, C19orf38, RPH3AL, XYLT1, TRGV3, TMEM52, SECISBP2, CCZ1, CDK12, RPL36A, GNS, KIAA0040, TAF1C, SLC16A5, SUDS3, CFAP61, GTPBP1, PPFIA4, RPS16, ASB13,
MYO6, ITGA5, ZNF766, MTA1, PTPN11, RNF40, ARHGEF18, ATXN1L, INAFM1, L3MBTL4, TRADD, TMEM260, DLAT, ETV6, TRDC, CEBPB, PIK3R5, WFDC3, UCHL5, M6PR, TRIM4, IKZF4, SMNDC1, H2BC17, MINK1,
GIMAP6, TNFRSF14, RSBN1, OAT, CACNA2D2, OXNAD1, COA6, CLIP4, CCDC15, CIMAP3, VPS33B, VPS13C, SS18, CDK11B, PFN1, WDR77, LRRC9, ART5, PCED1B, MRGBP, FBXO46, CHST13, KBTBD2, YPEL4, ELOVL1,
GNB5, RFK, NSMF, CCNI, LRRFIP1, IMP3, TOMM70, FEN1, PIN1, ZCWPW1, USHBP1, POC1B, ARHGAP11B, TLK2, CLK1, IARS2, TXLNG, SLC25A25, UGP2, SOS1, MAL, ARHGEF3, FAM149A, PDE3A, SH3BP4,
MMS19, CCDC90B, VKORC1L1, KCNK9, SFPQ, AP3S2, SLC38A9, USP36, PDSS1, CHD4, MAN1A2, IMPDH1, ARV1, SUCLG1, GALNT3, PCBP1, STX12, MOSPD1, H2AC20, BCL11B, RALA, TGIF2, PLXNA3, KLHDC2, PTK2B,
ASXL1, GLMN, NDUFA13, ANXA5, PCOLCE2, LSM14A, AVPR1B, EZH2, LGI3, CHI3L2, TASOR, ZNF778, PPAT, OGFR, KCNS2, ITPKC, ILDR1, CLHC1, HSPD1, TBC1D20, BTG3, SIN3B, MARCHF2, RAPGEF4, CGB7,
BCL9, HCST, SLC36A4, TIMP2, EFHD1, DNA2, COQ6, NIT2, WDR44, SUGCT, DYNC2I1, TAF6L, OLFM2, ANPEP, RPL38, ZMYND12, FOXM1, TTBK1, SPAG9, STOM, VPS26B, KYAT1, RABEP1, PABPC4L, MAPK9,
TACO1, MTHFD2L, EPC1, CASKIN2, OSBPL11, HES5, PRKCI, TMOD2, AKAP13, VCF1, NFATC4, IBA57, PSMA5, PISD, VRK1, B4GALT4, ZNF189, LAMTOR5, MICOS10, NFYC, DHCR7, CALML4, TXNDC12, TERF2, ADAMTSL2,
DYNC1LI1, MAN1C1, TTC28, ZBTB33, RNF130, CNTRL, PNO1, C19orf47, GLRX3, KLHL12, SLC20A1, SIPA1L1, PABPC4, ANKHD1-EIF4EBP3, IDS, PDZD2, CNNM3, TMEM161B, ZNF418, BAP18, ADRA2B, PLPP3, GEMIN4, CHP1, ARFIP2,
TRBV23-1, ELMO1, CABIN1, JTB, HERC6, ZNF689, MAP1S, NEURL2, SNCA, RIT1, BRD2, USP31, TOMM20, LMBRD1, C12orf43, RWDD2A, PSMA2, CDC7, ZAP70, JADE3, ZNF691, KDF1, GUCY1B1, MLXIPL, FBXL19,
STK11, ZFTA, NEK3, STARD5, DNAJC14, MADCAM1, OSCAR, MRPS24, TAP1, SPDL1, ANAPC15, HACD3, MBNL1, SAMD13, RHBDD1, SLC35A2, CHN1, CAMK1D, SUGP1, LGALS9, ST8SIA1, PEX11G, AURKB, DDHD1, PHACTR4,
UVSSA, MLXIP, MRPL48, MROH8, ARID4A, SOWAHA, GOSR2, USP48, SLC35E2A, S1PR4, EIF2AK1, MRPL34, ARHGEF4, GRHL1, TMEM18, TMPO, TLN2, PLEKHF2, GTF2I, QRICH1, CSTF3, KCNK7, ZDHHC17, TMEM74, SNAPC4,
MYO1C, ZFP69, UCKL1, ENTREP3, PPP3R1, CD4, PSMA8, VASP, TARBP1, SHISA5, ZFAND1, SAXO2, SLC9B2, AP1B1, C1QL4, MTCP1, DOLK, SARNP, LZTS1, ATG16L2, RANBP2, BMP4, NFX1, ALDH1A2, RABGEF1,
TPRN, VPS4A, TRAJ19, RARS2, PPP1R16A, RPIA, MTHFD1, EME2, ENTR1, BBS10, NECAP2, MRFAP1, NCKAP1, EIF6, HTRA2, HERPUD2, GMPPB, CFAP263, CACNA1G, ACOT8, C18orf54, TRIM24, TIMM9, ALDH4A1, GATAD2A,
PAQR4, KNTC1, PCK2, POLR3K, H3-3A, ATF5, CFAP91, GPN2, THUMPD2, PSMD2, ZFYVE16, RYBP, TMEM160, BAG1, PRDM11, PSMG2, ZNF737, ODAD1, FUOM, EML3, ZNF578, SNRPD2, KLHL6, MTOR, TMEM70,
SOX6, MARCHF7, MAPK1, RHCE, ELP6, LGALS1, NOD2, PYGO2, KPNB1, DDX56, ABI1, SLC39A11, TMEM231, BCR, IPO7, VPS18, FAM174A, AUNIP, IQCK, REN, BMP8A, GINS1, KARS1, H1-5, FZD6,
MGAT5, FGF22, ASTL, ZP1, SF1, GDF9, ERCC6, ZNF275, GNG2, OASL, DTL, NKTR, LRCH3, PNMA1, ECHDC1, ODAD4, MYO9B, ATP2B1, SIVA1, TTC9, TTLL9, ACTG1, XTBD1, TRBV13, KCTD21,
CBR1, TTC7A, PLD1, RRM1, POLR1C, BRCA1, PRH1, AP3S1, TRIB3, RBM12, COX6A1, RASSF4, PRRC2B, SNRNP200, GALM, TAS1R1, SPAG7, DPEP1, AP3B1, RPA1, MOCS2, FAM86C1P, CAPZB, KLF6, PPP2R5C,
LRIG1, U2AF2, CNOT1, STX10, SHISAL2A, WDR91, MCMDC2, CDCA8, MRPL12, TRAPPC4, PRKG2, LGR6, CD44, SMYD3, MAST1, ZFAND3, GFM2, SMARCA5, NAAA, NPM3, TRIM11, CNBD2, GPR180, INSR, CORO1B,
MPC2, VPS35L, ATXN2L, NUDCD1, DAAM1, SOCS2, CTSA, GOLM1, TRAV3, CTNS, CAMSAP1, LRRCC1, RIPPLY3, DMPK, SH3BGR, CNP, PEBP4, TBCE, BEX2, DNAH2, RBL1, HSD11B2, SORT1, IL16, SMC4,
PARD6G, NFKB1, PGAP6, CRLF3, ZFP36L1, PNPO, MAF1, SKIC3, CXADR, LYSMD2, CORIN, ATAD2B, S100A11, ADCK5, ZNF624, KIAA0232, TMTC4, CLOCK, CASD1, COA5, MAP3K7CL, RTL10, SOCS3, HNRNPF, KDM5B,
DLG5, PSCA, TUBB2A, PIP4K2A, C2orf15, HNRNPUL2-BSCL2, FKBP14, RBKS, SORBS1, TMEM87A, ZBTB7A, AFDN, CCND3, NEMF, RAP2A, SKIC8, RAI14, SNRNP48, EMC1, LMO4, PPP1R12C, ZC3HAV1L, ZMIZ2, SNURF, SCRT1,
STIL, NUP50, SUCLA2, ESS2, KLHL27, DPF2, MFSD12, BCL7B, MACO1, SH3BGRL3, FAM3B, EXOC6B, METTL22, ISCA2, ZC2HC1C, FBRS, ETV7, AMIGO3, ZNF385C, METTL16, DEF6, KPNA1, MRPS2, C9, C18orf21,
ZSWIM7, ECI1, HSD17B8, NAT10, ESPL1, BICDL1, GAS7, TRIM21, ASPH, STK33, TMEM53, CAP1, PINK1, TRAK2, PCYT2, SAXO6, TAF12, TCTN1, EBPL, PTPN2, NAPG, VWA5B2, RABL2A, RAB24, RNF34,
MMUT, MAP7D1, AMOTL1, USP21, MUL1, AKIP1, HNRNPA0, SASH3, DACT1, NOL3, POLB, GSK3A, ATP2C1, FRMD6, POLH, ADO, SLCO3A1, ANKRD13D, DRC8, CA13, ANKRD6, TRAM1L1, GRB7, PSD, DISP2,
MINDY3, USP9X, DNAJB14, DNAJC25-GNG10, SLC39A10, CNOT6L, CCNG2, ECT2, GHITM, SLAIN1, STK16, CACNB1, GDAP1, POMZP3, NAGK, SLC25A15, RAD51D, UBFD1, CIRBP, RPL19, MAPDA, SPATA6, RCBTB1, PDE11A, GGA1,
XRCC3, H2BC5, EXOSC8, NRN1L, MRTFA, WHR1, PIAS4, RAB26, TLCD4, TSR3, ZNF623, HNRNPL, IL5, DENND2B, DCUN1D5, PTTG1IP, TMEM175, PEPD, STOX1, PER2, KIF9, TFAM, DHRS7, LYNX1, TCF3,
C2orf92, NDUFB9, SLC39A13, MCTP1, FAM133B, CDV3, PDCL, NOX5, NUCB2, PACSIN1, RPUSD2, DCP2, CEP170, ZDHHC3, GNB2, SPATA17, UNC50, VWCE, TNFRSF10C, TCTN2, KLHDC9, NBL1, TANGO6, MAGT1, AEN,
SBDS, ASL, NSUN5, GADD45GIP1, SUSD3, FAM174C, ZNF28, ZNF136, LY6E, GATAD2B, KIF3C, CCN3, SPIRE1, GUF1, PLCG1, MICU3, MAN1B1, TMEM67, P2RY2, SLC25A3, NFE2, PCDH9, BID, ZNF502, EID3,
RNF216, IL21R, NRBF2, ZSCAN30, CHRNA5, NICN1, NARS2, CPSF7, DTX3, TFB2M, DHRS11, GPBP1, EFNB2, ADNP, GSTO1, RASIP1, VDAC1, TECR, ACADS, RBMXL1, KLHDC1, FAT4, CCT7, PELI3, MED13,
TRAPPC1, TRMT10B, ARMC5, ARK2C, PRKCE, LGALSL, TRIM9, NCOR2, RBBP7, GNB1, DNAJC28, KAT5, RNF2, CDCA4, TOB1, MYBPC2, USP39, TARS2, UBALD1, HEXD, FAS, RUSF1, TRERF1, JMY, SYAP1,
RRP7A, INPP5K, LTBR, OCC1, NANS, THAP10, ENDOG, ATRAID, ZBED11, KCNA2, KCNH8, B9D2, LETM2, SPIDR, ZNF528, RBMX, RWDD4, ZNF286B, MAD2L2, TYW2, PDE7B, CEP97, STX5, FOXN2, VPS53,
SF3A1, KIN, CUL3, STX4, IL12B, TNFAIP3, NIPA2, WDHD1, TMEM35B, RAD51B, PFKFB4, ADAP1, TM6SF1, ATF7, GSTK1, PDF, COQ5, EYA3, MORF4L1, MPP7, NEK5, SMYD4, KLF3, CUTA, MAGEF1,
CACNA1C, SKA2, ATP6V1H, DYNLT5, NBPF19, DNAH14, EPM2AIP1, VNN2, TOX4, UVRAG, POLR2J, SLC10A7, MBNL3, BUD31, NDFIP2, ASPHD2, LRRC3, TRIM16L, GOLGA7B, TRMT44, C9orf40, PTCD2, MAN2A2, RMND5B, KMT5C,
C19orf25, MAML2, SH3KBP1, PA2G4, PAK4, SPATA6L, PLEKHG6, MAP9, FRRS1, AXIN2, PURG, SLFN12L, C11orf91, ABHD14A-ACY1, IL32, TRIM44, MARCHF9, POLDIP3, SLC30A4, TOR1A, COX15, BPGM, RARS1, NRXN1, MEGF11,
TMED3, WDR93, ZNF253, TEAD3, SORD, HYOU1, AGPAT3, CPED1, ZNF79, MSANTD4, LRRK2, MRTFB, AIP, THUMPD3, ULK4, CDC42BPA, RTKN, ANGPTL4, KCNIP3, FLYWCH2, USP32, SH3TC1, ATG12, R3HDM2, GALNT10,
NUF2, TACC1, ACSL5, LIMA1, DDX5, PRDM2, CD99, USP47, EGLN2, NCEH1, TMEM184B, ACACA, ZNF517, FAM169A, GSTM2, SCRN3, SMG8, YIPF2, KDM4B, SNAP23, TMBIM1, TNFRSF1A, ACSS1, TMED7, CASP7,
LEPROTL1, SMIM43, LAMTOR3, MBNL2, ANAPC2, ARL16, PRMT1, ALDH1L2, SLC39A9, ZNF426, CDC27, AGO4, NGRN, FGR, SYBU, ATPAF2, ZFTRAF1, UPB1, APC2, ZNF32, PIK3CD, EIF4E, OTUD7A, LRRC37B, USPL1,
ZSWIM1, KCNK13, SLC30A3, PIM3, TNFSF8, NHLRC4, PIEZO1, RPL28, DYNC1H1, EFEMP2, GALNS, ARID1A, COMMD7, BAZ2B, SPSB4, PLSCR2, SERPINI1, GARS1, PET100, PRICKLE3, AVPI1, PLCXD1, TRIM34, SHFL, RPL26L1,
THAP8, GRK5, TMEM237, CNPY3, BTLA, VTI1A, MARVELD1, ZNF622, PTRH2, SNX33, TBC1D16, WRAP53, SRP14, HHIP, EXOC1, NCOA2, UBAP2, SH2B2, TRAJ34, SLC35A4, SRPRB, ABCF2, ABCB10, ETF1, SUPT7L,
GTF2F1, ARMCX6, POMGNT1, ICAM5, TNFSF4, DTYMK, SPINT2, PARP9, PRNP, NANOS1, ZNF823, CNPY4, TRAT1, QSOX1, CEP20, TRMT2A, DGKG, RNF138, MPND, NLRC5, MAP7D2, SSR4, RANGAP1, WTAP, BIRC6,
ZNF223, CSNK1G2, HEXIM1, CDC25A, ZC3HC1, ZNF524, DOCK9, GRPEL2, CEP128, TBC1D23, SGMS1, ATP2A1, CXCL3, ABLIM2, ATAD5, SLC2A13, PIERCE2, CYP2U1, SART3, PDGFC, HERC5, ADAMTS17, DGKQ, ZNF724, NUDT18,
PSMC4, RNF220, H2AC12, USP14, CA9, PRPSAP2, ELOVL6, FH, TRIM26, POLR2F, PDK1, LETM1, DGKA, C1orf122, TPMT, GABPB2, ZFP91, SAR1B, ZMAT3, PYGO1, CD53, ZNF483, GSTO2, LY96, ANKRD31,
PTS, H2BC12, EML4, DNM2, SAYSD1, PLCXD2, FOXJ3, PPP1R2, DNPH1, MTHFD1L, ZNF41, RCN1, ZBTB41, MRPL53, GEMIN8, HAUS7, THADA, ABAT, ACIN1, GLI4, TRIM69, BACH1, ARHGEF40, SMYD2, HTR5A,
BAZ1A, DEAF1, PGGT1B, MYORG, KIF21A, ANAPC10, MDK, GGA2, CYB5R5, ZNF680, UBXN2B, NUDT4, FABP5, TMPPE, MAGI1, SEPSECS, WDR83, SPMIP4, FKBP11, STYX, URGCP-MRPS24, DCBLD2, CRIPT, TRAPPC14, POM121C,
ISM2, SEC24C, MAPK14, NUDT7, OGFRL1, GTF2A2, FAM120B, CKB, GFOD2, ARHGAP15, SETX, ALK, CDK5RAP3, TMEM268, DOLPP1, RAP2C, DLX2, PUS7L, SLC30A5, STRADB, GTF3C6, TOR1AIP1, ANO10, HNRNPUL1, TRMT11,
MTFMT, DIP2A, SMO, KDM1B, TRBJ1-3, LAPTM5, KIAA2013, IGFBP4, ANKRD17, RPS20, DYNC1I1, AURKAIP1, SHPK, SETD2, TUBG2, DR1, FNDC4, PHB1, OSBPL8, RPS14, PIP5K1B, POLR3D, PHTF1, SSPN, KLF8,
KMT2C, PALM2AKAP2, ACOT2, LDOC1, ADGRB3, MEGF9, BAG2, NFKB2, HDGFL2, BCL2L11, SHARPIN, LIPT2, HOXA9, DAND5, EPB41L5, ARHGAP25, AKT1S1, MSH2, TTC39C, ZNF836, CHRNB2, ERH, TTI2, COQ4, DSE,
ZNF318, NDUFB11, STK38, ZNF280D, PLAC8, WDR75, ATP6AP1, CIAPIN1, ERO1B, ARHGAP23, AARS1, ATOX1, LCA5, HSPBAP1, CLPP, GAREM1, AAAS, NOG, ZNF587B, XAB2, GSTZ1, CDK5RAP1, SHANK3, MRPS18B, AP2A2,
DNMT1, DHX16, ANKZF1, DEMA1, AARD, SSH3, SLC12A6, UQCR10, MIEF1, MCOLN1, KCTD12, GTSE1, IL4R, NAT16, HIGD2B, NAPA, FBXL17, TRAV22, ZNF230, H1-2, LBHD1, ZSWIM3, SLC39A4, CEP126, ZNF75A,
ZNF251, XKR9, HCFC1, DHRS12, SF3B4, CREBBP, POLR2J2, PDPK1, IQGAP3, FAM111A, CHERP, SRGAP1, POP4, TRBV27, SLC38A5, CEPT1, FAM234B, MRPS12, METAP1, CFAP77, SFXN3, IFT52, SDHAF2, NLN, GNG13,
ATP10D, PKIB, C6orf47, METTL2A, TAMM41, CFAP298, B4GALT5, PRCC, ZNF425, CTR9, AP2A1, CFAP65, ARHGDIB, CHMP5, PNPLA7, PSMD13, UBA2, TFPI, ATP7A, CNPPD1, NUP85, CRLS1, PAK3, PCGF1, CCDC97,
TCAF2C, POMGNT2, OLA1, HSBP1, SFXN1, C1orf56, SRD5A1, PCNX4, KIF18B, OSBPL2, MIEF2, TRAF5, GALNT6, PRDX4, BEX4, JUND, NEDD8-MDP1, ZNF200, H3C1, HNRNPAB, MKNK1, CRTC2, RAD17, CCDC22, SLC25A6,
ZHX2, LSG1, TRIM36, SMC2, PATJ, ANKRD28, LYPD5, SEMA4G, BATF, NEK11, TIMM10, THAP6, EP400, SYP, C1orf174, PDLIM5, ZNF23, RPAP3, OGFOD2, NOL6, PSMD9, VAMP7, TRIT1, FHIT, C2orf81,
DDX31, GNB1L, CD74, ABITRAM, BASP1, AMOT, CORO7, DNASE2, CASP2, C6orf136, NOMO2, USF1, ROPN1L, UTP18, SPEG, MTLN, CCDC88B, CTPS2, SET, TPD52, CLCF1, MISO1, TNFAIP8, ZNF846, ZSWIM8,
LPAR1, CCNB1, TADA3, C5orf47, PSMB3, EMG1, DDX27, TEDC1, NUDT8, AGPS, DCTN5, RUNDC1, UTP14A, ISLR2, TRAV20, TLNRD1, ZNF782, MYO10, CHST11, MIS18BP1, NAA38, U2AF1L4, LRP11, ZBTB16, SESN3,
RAD51AP1, SMPD2, MRPS26, ASH1L, RNASEH2C, RAB28, PTMS, SCARB1, RFTN1, NCSTN, PIWIL4, RFX2, INO80E, TNNT1, WARS1, MMP24OS, LITAF, ZNF816, CNTN2, USB1, PDIA4, EPB41, PIP5K1C, ZBTB44, NSD2,
TRNT1, ESF1, CTH, CNOT6, BCL9L, ANKLE2, KANK2, NDUFAF7, RCC1L, DHRS7B, PSMG3, TSHZ1, PPP1R15B, MED12, GTSF1, WDR5, RASSF8, CAMSAP3, ST6GAL1, C10orf53, CMTM6, CDKN1C, GRIN2C, NRAS, SNX27,
LMNB1, KIF11, CEP63, ZNF580, GPCPD1, ACO2, CXCL2, ASXL3, GPS1, VPS52, TEX14, PRPF39, ADGRE2, IL4I1, CRADD, GPSM2, TAF1D, WDTC1, ZNF765, SLC25A1, NAP1L3, NIBAN3, FBXO11, TRAV12-1, SLU7,
DAGLA, DRC10, SLC31A1, LSM12, CCT4, C1R, HSPB9, H4C1, CDAN1, ARMC1, MZT1, SUN2, FAM177A1, CFAP57, MYO18A, PPP5C, PGD, UNC79, IFITM1, PBRM1, PTGS2, STEAP1, ENDOD1, PPIL4, SMIM19,
PRMT9, SMARCD2, GINS2, UBL7, ABCC10, PES1, OGFOD3, FAM131B, ISCA1, ARPIN-AP3S2, RIPK4, INSL6, ZNF77, C16orf54, ZNF780B, FANCA, RPS26, RUNX2, HSPA4L, FRMD3, NDC1, TBPL1, PYROXD2, EIF4E2, SLC29A3,
FRMD8, IL6ST, SYDE2, OPN3, PIN4, GRHPR, BOLL, TOPORS, RNF31, KAT6A, TWF2, MCM9, ZNF793, VARS2, CSE1L, PRR14, STIM1, BSX, TRAV25, CMTR1, TULP3, SLC60A2, RBIS, C9orf85, TESC,
NKAIN4, CHURC1, ACYP2, OPRL1, IMMT, ZNF177, BCL2L2, ATXN10, FAM241B, ZC2HC1A, RNF181, ZNF646, TRAF3IP2, DNAJC25, BAHD1, GMEB2, MITF, YIPF3, RBM15B, EIF2AK3, DVL1, ALKBH1, PLEKHO1, TRDMT1, HIF1A,
CLMN, CCDC32, ARF3, DCP1B, ARL6, ZXDC, HLA-DMB, ZZZ3, NADK, TXNIP, FRYL, SKAP2, MXD1, DNAH10, FRAT2, PECR, KDM8, ARHGAP9, DLD, ATP5F1A, DENND2C, R3HCC1, FRG1, ACADVL, HBS1L,
ACO1, REEP2, CMPK2, TNIP2, CANX, C15orf61, RAD54B, TMEM14B, FKTN, SERAC1, SIGIRR, ZBTB45, MAPT, HSPA13, TMEM219, RAB34, PHLDB2, SLC16A7, SP140L, RNPC3, PRPF18, SP7, PDIK1L, TPST2, GFRA3,
BCORL1, NBN, C17orf107, RABAC1, PDE3B, DLG2, NAALADL2, MDM2, UBP1, COBL, PLEKHA8, CEP44, SLC14A2, CAPZA1, BLCAP, AP4E1, FMN1, ITPR2, EIF2B5, LSM6, RBM25, MTMR10, APP, PCBP2, NUP210,
VPS28, JAM3, FNTA, TUBG1, TMEM167A, SAP130, DNAJC27, PTCD3, NRP2, MZT2B, HDDC2, BCL6B, AIFM1, TRAV41, MAPK10, CHD3, ZFAT, NKRF, TAF15, SPRYD4, SYMPK, LHFPL5, ATRN, TMEM232, ZNF772,
HEMK1, GEM, ZNF33B, STPG1, KBTBD4, OGA, CLSTN3, MYD88, FHIP1B, LRIG2, ECE1, NTAN1, MAZ, CXXC5, CADM1, CCDC177, RPRM, GANAB, GTF2IRD2, CD58, C1orf216, ELP4, MOB1A, NAA16, PLEKHJ1,
BANP, GDI2, TUT7, ZNF283, PYGB, SLC33A1, CCAR1, ZFP2, TACR1, ZNF692, LRATD2, THOC7, SOBP, SNAI3, DMGDH, LRP2BP, ZSWIM4, VDAC2, CD6, IQCC, ABHD11, ZNF688, DNPEP, SGMS2, ACSS2,
BANF1, RCN2, GADD45B, TAF13, NCOA7, IQANK1, TCF7L2, SDK1, NCAPH2, SLC25A42, TM9SF3, EIF4EBP2, SLC19A2, NECTIN3, CCT5, AMDHD2, H2AC18, IFT54, EXOSC6, PLEKHA7, STOML1, KLHDC10, GOLGA2, TMEM158, BTRC,
SLC25A37, BBOF1, SF3B2, ANTXR1, LMCD1, BIRC2, SUPT5H, PABIR3, TPT1, TMEM127, MICU2, ZCCHC7, TBC1D14, UQCC6, ALOXE3, CNST, LYPLA1, LRFN2, POLR1A, TEX30, PIGA, ZMYM6, GXYLT2, ZNFX1, CLDND1,
ZNF704, AGA, ACBD6, TMEM147, PICK1, TFG, TRAM1, PTK7, RPS7, PNKD, TRGV5, ODC1, GCNT1, MYH9, SAT1, ZCCHC8, DCAF12, ZNF24, NSG2, CYP1B1, CNN3, RNF182, RASL11A, LLGL1, ALOX5,
ENOX2, BMP8B, SIDT2, PROSER2, HHATL, DMD, HMGXB4, PSMD5, TLDC2, APLP2, NPAT, RNF10, ZNF630, UBR7, PEX16, ERCC1, CENPBD1P, NOL12, SIRT1, CWC22, HDHD3, PLA2G4B, VGLL4, PAQR8, ARF1,
RAPH1, ATG4A, ASAP2, DNAJC6, GPR146, ALOX15, AAR2, TXNDC17, ALOX12B, NFKBIA, SNX2, HOXA1, ATRX, CCDC88C, PPP1R9B, LIME1, SMARCE1, TRANK1, POLR2A, FZD7, RAG1, SOCS7, CIP2A, RILPL1, USP4,
KDM1A, BRIP1, CPD, NT5DC3, EXD2, TMBIM4, NDUFS4, CNIH4, ZNF451, ZNF573, OSER1, WIPF1, RALGAPB, ANAPC1, QNG1, EVA1C, TBC1D13, C2orf69, CTSO, MRPL15, HEG1, PRKACA, RTN2, CCDC194, DENND5A,
CTSB, UBXN8, CORO1A, CPTP, TTC9C, TLE5, TATDN3, RBMX2, MANEAL, PRR5, CD38, DNM1, EIF5A, C12orf60, TRAJ20, H1-1, APOBEC3F, ARL4D, PRKCSH, AFF3, SCLY, SMAD5, CD5, RAB27B, USP19,
DUSP3, HSPA14, EPN1, STXBP5, CCNH, LRRC4C, MOB3A, IREB2, UBE2R2, MORN4, CFAP53, CPVL, HMBS, CCNT1, HTR7, SMARCC2, CCDC18, RHEBL1, TCOF1, HAUS2, CEP131, ETFB, NPEPPS, RGL2, ZNF219,
RBSN, GVQW3, MTFR1L, FKBP2, TCHP, TSPAN10, LOC441493, ZNF608, FOXC2, MUC1, ARHGAP18, TIGD7, ZNF512B, POGLUT3, TMEM235, MTMR2, LONRF1, JRK, CFAP206, CERCAM, SCLT1, PDZD7, UHMK1, VSIR, RMI2,
SF3A2, ATG16L1, ZSCAN2, OTUD1, FPGS, MAP3K1, VAMP4, MPDU1, FIZ1, PEX11A, POT1, GPM6A, PRICKLE4, GFI1B, NDNF, TXLNB, NXPH3, CIMIP2C, ZNF561, HACD4, PFDN6, EWSR1, GDF5, RABL2B, CEP43,
SNX4, CELF6, MED6, BEND3, ZNF700, RPL14, ANKRD52, TMEM161A, MTMR12, POM121L2, PSMD3, PDHX, LINGO1, SLC25A35, FAM228B, PI4K2B, SELPLG, TAOK3, FKBP3, KIRREL3, ZRANB2, KCTD14, EXT2, PIAS1, CCDC170,
PRDM4, EMC3, FAM3C, NUBP2, DGAT2, CCDC39, TP53INP2, TTC4, SMC1B, SCAF8, POGK, TLR6, MAML1, COX8A, PROSER3, GAREM2, GPATCH2L, LAT, TMEM50B, CDYL, CCSAP, IKBKB, SASS6, COQ10A, SPNS2,
CDCA7, GNG5, PNRC2, CENPT, RMDN3, EPCAM, PELP1, COPS3, PGK1, USP6NL, PDHB, ATP8B2, CRACR2A, PTGDR2, MRPS22, SNX29, AK9, TRAV5, METTL21A, MFAP4, DCHS1, KDM7A, C20orf96, RFFL, LDLR,
CKAP2L, ABI3, TRIM25, IL1R1, YWHAE, GOLM2, BEND5, METTL18, TMEM120B, EHMT2, LDLRAD4, CHIC2, PIGS, MCCC1, ERVFRD-1, SETDB2, EEF1AKMT3, ZNF606, VBP1, ZFP69B, KCNN3, LIN54, DORIP1, DCAKD, SRPK2,
GM2A, CHCT1, ALDH2, SMC5, SAP30, NLRC3, TMEM86A, PLEKHM3, SMCO4, TANGO2, FAM227A, ING5, CASP9, NMD3, IRS2, BMI1, ALG5, N4BP3, JAK3, ZFYVE19, MAP4K5, SLC35E3, CD200, POU4F1, POLR3H,
S100A14, EML2, TNRC6B, RGMB, ARHGAP31, RIBC1, UXT, LYN, DRP2, P3H4, LGALS3, ZSCAN32, ARPC3, MCM3AP, RFNG, ANKRA2, PRADC1, RPGRIP1L, TSC22D4, DBNDD2, ARL2, NFATC1, RHOF, CAT, ARL6IP6,
CDK8, SLC12A4, CPSF6, ZNF776, PDCD2, ECPAS, CREBRF, IDUA, CHML, DNAH7, ZNF282, VSTM4, AKAP11, TEAD1, CWF19L2, ASB9, TBC1D10C, PSMD4, HGSNAT, SGK3, ABCB7, PLPP6, EEF1G, SMYD5, NEURL3,
SMIM30, NOC3L, METTL4, NRIP1, NAIF1, ESRRG, RRBP1, ELP2, FBXO44, YARS2, CERS4, KCNJ11, UQCC1, NLRP3, TLK1, CD300LG, SDHB, RFC2, PELI1, RNF141, HLF, TAF8, HOXA6, HGF, BCAT2,
HAS3, VAV3, EFCAB11, TUBGCP6, AK5, PALB2, MANSC1, INSM2, RTL8A, CISD2, CCDC71L, TCN2, IGHV1-2, CACNB2, AIMP1, PPFIBP2, BIN3, LTN1, IL5RA, MFAP3, SYNDIG1L, MED15, ELMOD2, NSMAF, LARS2,
PIGZ, UBA1, FBXO25, UTP4, SLC9A7, TP53RK, TNPO3, AP1S1, BABAM1, RORC, CFAP52, NEXN, ARID1B, FANCG, MSRA, WNT5B, RPLP2, KIT, SLC9B1, RPEL1, TM7SF2, ST3GAL5, RDH11, GSPT2, ST8SIA4,
ARCN1, APH1A, ATP2A2, SCAMP3, E2F6, TRIM39, SHMT2, MTBP, BTBD10, RASGEF1B, RAP1B, TRIQK, F2R, API5, BTBD8, SESTD1, CD52, HLA-A, UBXN4, SCAMP1, PHLPP2, SLC25A23, SEC22C, DNAJA4, QDPR,
TMED2, PIP4K2B, B3GNT4, CD59, FAM114A2, HARS2, RAP2B, ATAT1, UQCRB, STK3, POGLUT2, NFS1, RPS27, ASNS, LUC7L, CCNB2, TMEM217, COA3, RNASEH2B, LOC102724594, TMEM38A, ZNF785, NACA, SNTB1, GBP1,
DALRD3, CDC123, BRIX1, SRA1, SLCO4A1, B3GALNT1, PPM1F, VPS37D, PGAP3, TBC1D31, MAMLD1, C2CD4A, ZBBX, NOC4L, ZFP64, INKA1, LPP, TBXAS1, ANO6, ZNF248, ZSWIM6, RIGI, CPEB3, NAF1, SSBP3,
OSBPL6, IFI27L1, CTXN1, SNRK, SP2, SLC16A2, ACP2, ILF3, STAT2, NAV2, CYP26B1, DYRK4, ARSA, ACTR3, TYMS, SEC11A, PDCD6, FHL3, COG2, PEX2, XRRA1, S1PR3, HYAL3, RNF11, ARPP21,
TESK2, ZMYND8, WDR41, BRK1, OMA1, SF3B6, CYB5R1, SPON2, FBXO30, EFCAB6, CERS2, ZNF383, SLC17A5, PCSK7, LIAS, DEPDC5, CD320, ITPKB, COMMD3-BMI1, CRYZL1, LYRM7, CMC1, UBE4B, USP37, FPGT,
ZC3H12D, SERPINE1, SLC46A1, TPP1, ISY1, TMEM242, RPS5, PRELID1, FOXRED2, TTC17, TMEM140, FREM3, MRPL4, UBR3, CWC27, NOP58, EED, CSK, RABGGTA, PIR, TMEM184A, FSTL3, PDCD10, ADGRG1, PGBD3,
CSTF2T, ITM2A, SCAPER, NCALD, PRKAB2, DERL2, PYROXD1, DPH6, ZNF597, WDR48, PIM2, ZNF780A, PLK2, SORBS3, HSPA1A, ASCC1, ELL3, RAP1GDS1, UBE2D2, MRAS, MCRIP1, DMWD, KLHDC3, ASF1A, C2CD4B,
REEP5, B3GNT2, NTNG2, BABAM2, PRR11, RTEL1-TNFRSF6B, HJV, ST3GAL1, ZBED5, EMC7, PLEKHM2, C17orf58, BORCS5, ITCH, RSRC2, TAGLN3, AMACR, RFC1, LHFPL6, EHMT1, SLC4A10, ARHGAP21, PACSIN3, SLC29A1, UFC1,
AKAP12, ALDH3A1, PHACTR1, IL12A, SRSF7, ILK, PASK, TAGLN2, RMND1, SLC38A12, SLC49A4, PGAP2, PPP2R2D, RFX7, CST3, SLC25A26, NUMA1, NKAIN2, OPA3, FBXL8, HSPBP1, LARS1, ST7L, ACSF2, MCM2,
THRAP3, SND1, BLOC1S5-TXNDC5, TMEM79, MRPL41, DYNC2I2, IPPK, C8orf58, IGLV1-51, EIF3K, DRC5, RUFY1, RDX, MFSD11, LYRM2, EPHA4, TRAPPC2L, RASL11B, GNAQ, VAC14, TESMIN, PIM1, SLC35E1, NFKBIB, CRTC3,
HMGB3, LRRC75A, KIF21B, CCNC, HDAC1, ZBTB2, MVD, SYVN1, MEF2B, INPPL1, NPBWR2, CHSY1, BAX, NUP58, NABP2, MICOS13, SEPTIN6, NONO, ZNF672, VCPKMT, CRHR2, PNRC1, HBP1, SLC12A2, PPM1K,
MFSD2A, IRF2BP1, SPACA9, MFHAS1, MSANTD3, AKAP3, AHCYL2, CSDE1, SLC25A45, OSBPL9, ARHGEF2, PCM1, KIF5B, DHX34, DELE1, H2BC14, CYSTM1, DNAAF5, ZNF658, SPAG16, SEC61A2, BRD8, RPLP1, HEY2, EXOSC5,
ABTB1, AMN, ABHD15, BMF, TMEM135, DNAJC3, IVD, LRRFIP2, KRIT1, MVB12B, COPS4, ZNF845, UBLCP1, KMO, BTBD2, UBQLN1, MADD, ADAT2, DNTTIP1, DEF8, NHSL3, CEP152, LPIN3, CHMP7, PREPL,
DNAJC7, RPS6KA1, STARD6, COX7A2, PTPN14, TMEM144, GOLT1B, GPBP1L1, UBE2Z, ZFAND6, CPNE2, TRAJ29, TAB3, MFSD6, KCTD2, EFNA3, SYCE1L, PTPRE, PKNOX2, SEPTIN5, RAD23A, METAP1D, FOXJ2, SCN9A, DDX1,
CFAP119, DCPS, TYK2, FBLN5, ZDHHC12, PLRG1, SLC5A6, UBC, PRPF40B, IFITM3, ACAA2, ANKRD13C-DT, MEIS1, KCNIP2, HLX, CLDN12, NT5E, ARHGAP28, NFATC2, TXNRD2, CIDEB, RSPH14, SLC25A44, METTL2B, APEX2,
PINX1, MAN2B1, MYCN, UNC13A, MAP3K2, ZPR1, EVI5L, SLC16A14, MRM3, RGS10, CTNNBL1, MED10, PPP5D1P, RASSF3, AGFG1, BRPF3, FTH1, EMID1, MFAP2, PARS2, SLC4A7, CCDC62, PPP2R1A, ZSCAN9, ZNF706,
GORASP2, ABCB6, SEMA6A, ABCA1, MAGOH, LRSAM1, STK4, MEF2D, CHCHD6, MED27, MDGA1, ABHD3, GJB6, SFI1, MTCH2, VPS36, LRFN4, ANKLE1, LRRC42, ZFYVE26, ZNF276, TYRO3, CNDP2, PMPCA, ZDHHC8,
DPM3, EIF4E3, GADD45A, FSD1L, VMA21, LMBRD2, DNAJB9, SLC25A51, SHLD3, ZNF263, CRYGD, CD1B, MEI1, SNRPB, RBL2, WDR89, SPN, TMEM223, SEPTIN8, LYAR, PTPRF, ARHGAP33, ALG13, FDX2, KLF4,
PLEK2, TIMM50, KIAA0319L, INTS10, ZNF740, LYSET, TAOK1, ALDH5A1, BICRA, MAN2B2, MLLT3, KDM6B, AKIRIN1, TWF1, SNRNP35, PLCB1, TRIP10, CD2, MBLAC2, DMTF1, PPCDC, PLEKHG4B, DZANK1, TBX20, CCDC138,
FNIP1, ALKBH8, PRR3, TSEN2, PMEPA1, WDR36, RC3H2, CCNT2, CADM2, NEU4, NFIC, RDH14, ELOA, ATP6V1F, NHERF1, CCNB1IP1, SACK1G, PHF21B, ARPP19, RPS6KL1, IFIT3, MRPL3, PRDM8, RADX, ENTPD6,
NPAS1, NPW, FBXO38, PTPRD, GGACT, NCBP1, TBC1D9, RPL22L1, FZD2, BCAS3, DAP, ARL2BP, ZNF862, GARRE1, MIGA1, ZNF662, ATXN1, MRPL36, TIAL1, SOX8, BOLA2, ZNF93, DDX19A, NUP160, PRXL2C,
DAZAP2, TTLL13, PAIP2B, MRPS27, SRSF6, CPQ, PARP6, TAB1, MYO1D, LTB4R, CDKL2, IPO11, ZCCHC2, ULK1, FBXL12, SLC25A5, ZNF141, DCPH1, ZNF577, NPRL3, AP2S1, ZNF664, RRP15, RECQL5, TSLIG3C,
CFAP46, PGAP1, COPZ1, SLX4, LRP5L, NOA1, SEPTIN1, WBP2, ABHD17C, UBE3C, SLFN5, SAMD10, PRSS50, ENY2, DCUN1D1, DYNLT3, GK5, TMIGD2, TFCP2, MOSMO, GALK2, ETFRF1, EID2B, ORC2, SCYL3,
NOP16, TTLL5, CHEK1, EDC3, PTBP1, RASSF6, POLG, STIMATE, REV3L, RNF115, SIX5, DNAAF8, PDE6D, RABEP2, SGCB, ZNG1A, TBC1D17, KLF13, CRIPAK, CYB561A3, EPHX1, HRH3, FSD1, CD80, RWDD3,
BAG5, LCOR, GXYLT1, SPHK1, SAPCD2, GNAI3, IQGAP1, HOXB5, RPS6KA2, TAPBP, DACH1, REXO1, DROSHA, ZNF10, ZNF224, MAP2K2, PCNA, BAZ2A, RNPS1, RAD50, IL13, WDR45B, OBSCN-AS1, DOCK7, ZNF619,
PHC2, ZMAT2, MSL1, ABHD2, AMIGO2, C11orf65, SPICE1, ATG2A, RAN, PTPN13, TMEM68, PXDN, SLC6A15, PIGBOS1, KCTD11, ARHGDIA, GSDMA, OARD1, ZSWIM9, DPCD, DBF4B, LRRC43, NDEL1, RNF19A, USP13,
SEMA3B, UNKL, RAB11FIP3, POGZ, CLN5, ASCC2, MSL2, SDF4, FBLN2, GTF2IRD2B, BBIP1, B4GALNT3, NUDT3, IFI16, CXorf38, EAF1, MKRN3, ANKRD13A, IDH3G, BTN3A1, FAM76A, VEZT, ZNF791, MEAF6, SOAT1,
RAD21L1, IRF3, EIF2S1, NPLOC4, CLN8, DTX2, NOCT, FOXN3, MAP6D1, PCYOX1L, ZFP30, ARPC2, ADISSP, DLL4, ZC3H8, ZSCAN12, NUP37, MFSD8, NRF1, NARF, ZSCAN10, RELT, SYNE2, KDM2B, GEMIN6,
EVA1B, TRAM2, ZDHHC7, STARD3NL, CACUL1, BAIAP3, YBX3, DUSP22, CRIP1, RPL21, MSS51, ZCWPW2, C19orf44, CSNK1G3, PAQR3, CDHR1, PPP1R3E, FBXW5, FLOT1, PANX1, DRC2, TRIP11, PAAF1, COPS6, RUNDC3A
